Organism: Drosophila melanogaster
Source: Alliance of Genome Resources curated wild-type expression

Genes expressed here (35):
- AMPdeam (AMP deaminase): (embryonic stage 12, RNA in situ); (embryonic stage 11, RNA in situ)
- ato (atonal): (embryonic stage 12, RNA in situ); (embryonic stage 11, RNA in situ)
- B-H1 (BarH1): (embryonic stage 12, RNA in situ); (embryonic stage 11, RNA in situ)
- cato (cousin of atonal): (embryonic stage 11, RNA in situ); (embryonic stage 12, RNA in situ)
- CG11275 (uncharacterized protein): (embryonic stage 11, RNA in situ); (embryonic stage 12, RNA in situ)
- CG17549 (uncharacterized protein): (embryonic stage 11, RNA in situ); (embryonic stage 12, RNA in situ)
- CG7724 (uncharacterized protein): (embryonic stage 11, RNA in situ); (embryonic stage 12, RNA in situ)
- cnc (cap-n-collar): (embryonic stage 11, RNA in situ); (embryonic stage 12, RNA in situ)
- dnd (dead end): (embryonic stage 11, RNA in situ); (embryonic stage 12, RNA in situ)
- Dyb (Dystrobrevin): (embryonic stage, RNA in situ) PMID:15161095
- Egfr (Epidermal growth factor receptor): (embryonic stage 11, RNA in situ); (embryonic stage 12, RNA in situ)
- Egfrap (EGFR adaptor protein): (embryonic stage 11, RNA in situ); (embryonic stage 12, RNA in situ)
- Fum1 (Fumarase 1): (embryonic stage 12, RNA in situ); (embryonic stage 11, RNA in situ)
- IFT46 (Intraflagellar transport 46): (embryonic stage 12, RNA in situ); (embryonic stage 11, RNA in situ)
- Ir25a (Ionotropic receptor 25a): (embryonic stage 11, RNA in situ); (embryonic stage 12, RNA in situ)
- lbl (ladybird late): (embryonic stage 11, RNA in situ); (embryonic stage 12, RNA in situ)
- nAChRbeta3 (nicotinic Acetylcholine Receptor beta3): (embryonic stage 12, RNA in situ); (embryonic stage 11, RNA in situ)
- NtR (NtR): (embryonic stage 11, RNA in situ); (embryonic stage 12, RNA in situ)
- Obp28a (Odorant-binding protein 28a): (embryonic stage 11, RNA in situ); (embryonic stage 12, RNA in situ)
- odd (odd skipped): (embryonic stage 11, RNA in situ); (embryonic stage 12, RNA in situ)
- Optix (optix): (embryonic stage 12, RNA in situ); (embryonic stage 11, RNA in situ)
- pit (pitchoune): (embryonic stage 11, RNA in situ); (embryonic stage 12, RNA in situ)
- Poxn (Pox neuro): (embryonic stage 12, RNA in situ); (embryonic stage 11, RNA in situ)
- pros (prospero): (embryonic stage 12, RNA in situ); (embryonic stage 11, RNA in situ)
- qtc (quick-to-court): (embryonic stage 11, RNA in situ); (embryonic stage 12, RNA in situ)
- Rfx (Rfx): (embryonic stage 12, RNA in situ); (embryonic stage 11, RNA in situ)
- rib (ribbon): (embryonic stage 11, RNA in situ); (embryonic stage 12, RNA in situ)
- Scgbeta (Sarcoglycan beta): (embryonic stage, RNA in situ) PMID:15161095
- sens (senseless): (embryonic stage 12, RNA in situ); (embryonic stage 11, RNA in situ)
- seq (sequoia): (embryonic stage 11, RNA in situ); (embryonic stage 12, RNA in situ)
- sob (sister of odd and bowl): (embryonic stage 12, RNA in situ); (embryonic stage 11, RNA in situ)
- Sox15 (Sox box protein 15): (embryonic stage 12, RNA in situ); (embryonic stage 11, RNA in situ)
- spir (spire): (embryonic stage 12, RNA in situ); (embryonic stage 11, RNA in situ)
- sv (shaven): (embryonic stage 12, RNA in situ); (embryonic stage 11, RNA in situ)
- trn (tartan): (embryonic stage 11, RNA in situ); (embryonic stage 12, RNA in situ)

Structure: labral sensory complex primordium
A(n) primordium that develops into some larval labral sensory complex. It develops from some clypeo-labral primordium.
Identifier: FBbt:00005546
Parent terms: is a developing embryonic structure; is a sensory nervous system primordium; is a anterior ectoderm derivative; part of dorsal closure embryo
